# mitochondrial membrane organization

Organism: Homo sapiens
Source: Harmonizome dataset GO Biological Process Annotations 2025
Set type: biological process
Association: gene-biological process associations from curated gene annotations
Measurement: association by literature curation

A process that is carried out at the cellular level which results in the assembly, arrangement of constituent parts, or disassembly of a mitochondrial membrane, either of the lipid bilayer surrounding a mitochondrion. (Gene Ontology, GO_0007006)

Genes (33):
MTX2, MED12, CIBAR1, PPIF, DNAJC11, SLC25A5, APOOL, BAK1, IMMT, GHITM, CHCHD3, LETM1, APOO, PMAIP1, MICOS10, MTX1, PLSCR3, TIMM50, HSPA9, MTX3, BNIP3, MICOS13, SLC25A31, SLC25A4, BAD,
SAMM50, BCL2L1, TMEM11, BCL2, TAFAZZIN, CHCHD6, SPG7, MFN2

Link: http://amigo.geneontology.org/amigo/term/GO:0007006
